Organism: Mus musculus
Source: Enrichr library ESCAPE
Set type: gene sets from embryonic stem cell studies: binding targets, perturbation responses, interactions and screen hits
Resource: http://www.maayanlab.net/ESCAPE/

Genes (2468):
Camk2g, Ubr2, Tmem138, Noc4l, Aprt, Cln5, Dynll2, Prmt5, Zfp622, Epn2, Eef2, Rpl37a, Qars1, Zfp24, Tbp, Prmt3, Ncaph2, Timm44, Yipf3, Rfwd3, Reep4, Ddx46, Nes, Cct7, Atad2,
Knop1, Elp1, Ssr1, Zbtb1, Etv5, Tnk2, Marchf9, Uba2, Xpo6, Smtn, Ubfd1, Llph, Gtf3a, Plod3, Npcd, Preb, Tipin, Map3k12, Wsb1, Cbr3, S1pr2, Mrpl19, Igsf3, Eml4, Arid3b,
Pagr1a, Ecd, Zfp706, Ppp2r5e, Tmpo, Ndufb8, Rbpms, Rnasek, Ebna1bp2, Selenoh, Zfp7, Cebpz, Jtb, Psmc1, Kpnb1, Ppif, Rnf4, Naa25, Pfn1, Wbp11, Tsc22d1, Mpc1, Rps5, Mrps2, Slc25a36,
Rtca, Lzts2, Scpep1, Poglut1, Mmp23, Ptma, Ctsa, Ints7, Puf60, Jun, Fastkd3, Pick1, Sf3b3, Dmwd, Cacna1a, Prdx3, Slc5a3, Rbak, Ensa, Cks2, Hyi, Junb, Trim25, Nop56, Azin2,
Dynll1, Pigyl, Zmynd8, Zfp202, Mdm2, Rps3, Cldn4, Atl2, Cstf2t, Spdl1, Prrc2a, Abraxas1, Ddx39a, Tra2a, Tjap1, Rpl21, Spsb2, Pabpn1, Clic1, Adat1, Grwd1, Ddx56, Necap1, Adissp, Zfp444,
Prmt7, Mrps16, Sipa1l2, Tmem230, Zmym2, Gpn2, Mknk2, Timcc, Rrm2, Xtbd1, Leng9, Cdk2, B3gnt7, Ifrd2, Eif5a, Tmem39a, Mcam, Mrps17, Pop4, Tcof1, Kat7, Rab40c, Ipo7, Dus1l, Ifitm5,
Stk11, Lsm3, Rad51c, Zfp513, H13, Nmral1, D030056L22Rik, Cct2, Rnf41, P3h4, Lpin1, Per1, Egr1, Usp44, Atp5f1b, Alg2, Cavin4, Nhsl3, Ndufa7, Fkbp9, Enpp3, Ubtf, Siva1, Ddx24, Rab1b,
Mpi, Gtf2e1, Gars1, Ube2d2a, Btbd6, Pdp2, Prmt1, Rpl8, Smpd2, Nup85, Clk1, Pwwp3a, Rpl23a, Serf2, Trib1, Rhbdd3, Mapk6, Actr5, Foxo3, Rexo1, Tomm40, Aars2, Coa4, Zfp397, Rfc5,
Cc2d1b, Surf4, Pidd1, Zfp414, Trim59, Guf1, Bcr, Hcfc1, Myo18a, Pigv, Pde6b, Ctnnb1, Degs1, Sgo2a, Snapc2, Ddx6, Ctxn1, Hdac4, Hras, Cic, Trpt1, Nme3, Srsf7, Frat2, Cct8,
Rce1, Alg3, Hsbp1, Gart, Rbm3, Stk16, Sec16a, Smim7, Zfp207, Cbx3, Tacc3, Pcdhgc3, Kbtbd7, Slc41a1, Ube2b, Gnb2, Efs, Kcnk1, Tmed9, Deaf1, Atp6v0c, Shprh, Slc25a51, Rap2b, Pole,
Cntrob, Harbi1, Zbtb18, Lefty1, Smcr8, Tmem214, Tlcd1, Chtf18, Rinl, AI314976, Gclc, Pex39, Enc1, Gmppb, Dedd, Atxn10, Cdv3, Mepce, Med7, Cd74, Hyal2, Rpl22l1, Nup88, Hs6st1, Aen,
Irak1, Dhx9, Dek, Usf2, Zc3h18, Dpp3, Gnai2, Alyref, Tox4, Brf2, Xylt2, Arid1a, Rps25, Src, Iqgap3, Aars1, Tle3, Use1, Nono, Rps27, Rev1, Ssr4, Neurl4, Psme3, Tubb5,
Pkm, Arhgef25, C1qbp, Mrpl34, Slc75a1, Pcdhga12, Tbcc, Rhoc, Rpl9, Hmox1, Cdk4, Kank2, Lsm2, Phip, Rps10, Arl4c, Nop2, Moap1, Tefm, Sesn2, Maged1, Mrpl18, Hirip3, Lmf2, Cmas,
D1Pas1, Rnf220, Dhodh, Phf10, Rer1, Fignl1, Myh9, Abt1, Mrpl13, Cnnm2, Slc19a2, Mterf3, Mta3, Cyp51, Trp53, Snu13, Ppp2r5c, Prelid3b, Nars1, Nol10, Uqcrq, Ube2z, Rps2, Rab22a, Atp5f1d,
Apex1, Hap1, Srrm2, Atp13a1, Kazn, Srxn1, Noazfp, Tpx2, Sphk2, Marchf7, Arhgdia, Csnk2a2, Acaa1a, Wrap53, Rps20, Ddx3x, Sh2b1, Hnrnpm, BC037034, Rpl34, Rhot2, Elavl1, Rps16, Sod1, Fbxl15, Gjb5,
Cdca4, Brd8, Mcrs1, Aldoa, Dyrk3, Pak4, Dmac2, Mrpl22, Zfc3h1, Fhip2a, Cox7a1, Eif2b1, Set, Ncbp3, Kdm3a, Fam162a, Zic3, Slc61a1, Slc25a39, Snrpa, Nnat, Eola1, Nol9, Mcl1, Cnot7,
Dsg2, Sap18, Atrx, Bysl, Trmt1, Tmed2, Epn1, 2510039O18Rik, Pop7, Trmt10c, Serp1, Aurka, Zfp568, Ndufb10, Zfp367, Irf2bpl, Jund, Dsn1, Got1, Nmd3, Mcm5, Klhl9, Nfkbia, Adsl, Rps26,
Rbck1, Cited2, Tulp2, Nacc1, Rxrb, Trappc4, Pgam1, Tcfl5, Nip7, Cenpb, Npm3, Ilf2, Jmjd6, Cenpf, Hes6, Rnf44, Frem2, Ilf3, Snrpd3, Oxnad1, Snapc5, Mterf4, Plk3, Elovl1, Ccdc121,
Sppl3, Srpk1, Rbm38, Cdc25a, Paics, Lig1, Chpf, Dhx37, Polr2m, Slc25a3, Zbtb39, Rpp25l, Anapc2, Aoc3, Timm23, Scaf1, Med12, Cd302, Rdh11, Zkscan17, Mrpl52, Brd1, Asb7, Fkbp8, Slc29a1,
Supv3l1, Klf11, Cox14, Dusp1, Zbtb14, Cox5b, Rpl35, Cdca7, Mex3a, Cbx6, Sod2, Cdc20, Edrf1, Txn1, Mrpl43, Kcnb1, Crebzf, Xpa, Elmo3, Trim28, Tuba1a, Eef1b2, Elp3, Hyou1, Tdp2,
Pomgnt1, Zfp62, Selenot, Ube2c, Pex10, Cenpo, Uqcrc1, Lsm14b, Tmem170, Ankrd9, Rps15a, Triap1, Ypel3, Map2k1, Nisch, Erh, Gtpbp10, Aebp2, Pcna, Inppl1, Wdr83, Zbtb6, Rps12, Nasp, Mrpl38,
Nup133, Mak16, Akap8, Gadd45g, B3galt6, Abcc4, Pum3, Kctd15, Mettl6, Anapc5, Mrpl40, Phykpl, Tubgcp5, Brwd1, Wdr18, Recql, Cdc34, Gjb3, Cinp, Cenpa, Prpf4, Tbrg4, Trex1, Gid8, Phf13,
Chmp2a, Gatad2a, Ndufa2, Rtl1, Epb41l4a, Snx5, Sfr1, Pus1, Sgk1, Arhgef39, Klf4, Exo1, Psmb4, Tektip1, Trib3, Dazap1, Ube2q1, Kmt2b, Acly, Baz2a, Tfap2c, Pbx2, Elmo2, Wac, Limk2,
Ppp2r1b, Rsl1d1, Npm1, Pip4p1, Prelid1, Pnrc2, 2310033P09Rik, Bcar3, Haspin, Mt1, Park7, Ifrd1, Tmem256, Hnrnpdl, Tonsl, Naa30, Zbtb3, Safb2, Traf2, Pcnx4, Scd1, Pdrg1, Fut9, Igfbp2, Skp1,
Atp5mj, Slc43a1, Rbx1, Angptl8, Fubp1, Nme4, Zfp260, Pold2, Slc30a1, Rpl35a, Bet1l, Ctsw, Mief1, Gtpbp6, Akap12, Ggnbp1, Bms1, Cc2d1a, Fat1, Nubp2, Tmed4, Rbm5, Txn2, Kars1, Cox4i1,
Zranb2, Ptges3, Agbl5, Rpl10, Ep300, Nupr1, Hint1, Vma12, Rasl11b, Ddx27, Gadd45gip1, Mob1a, Adnp, Sf3b1, AI413582, Rpl7l1, Aurkb, Eif2b4, Eif1, Zbtb41, Tnfrsf10b, U2af2, Zcchc14, Rps15, Castor1,
Cnpy2, Epha2, Supt20, Hdac1, L1td1, Cd81, Cggbp1, Impdh2, Aup1, Aqr, Btf3, Slc25a35, Ppan, Odf2, Mcm3, Nsun2, Zfp346, Iqcc, Stub1, Gnl1, Mylpf, Aamp, Bex3, Mtor, Comtd1,
Bcl7c, Nfe2l2, Sec24c, Ctdsp2, Cox8a, Slc9a8, Cactin, Rpl3, Hsp90b1, Fasn, Dnttip2, Pde12, Mtrr, Atp5f1e, Opa1, Nucks1, Lsm6, Zfp553, Odc1, Hspa9, Mre11a, Pmaip1, Terf1, Pomp, Gde1,
Fn1, Dynlrb1, Yy1, Cops7a, Tuba1b, Sik1, Pfdn6, Zfp871, Prag1, Lbr, Casp2, Tor1b, Rlim, Prkcsh, Zmat3, Lrpap1, Phf23, Rheb, Rpl28, Kif11, Grpel2, Rad21, Wdr1, Zfp574, Pnrc1,
Jpt2, Med22, Eif4a3, Cenpm, Stoml1, Tsen34, Vamp2, Rabggta, Trim8, Utp15, Arpc5, Abcf3, Rdx, Acat2, Cox8b, Exoc8, Rps27l, Slmap, Gabpb1, Pdk4, Mpnd, Pdzd7, Coxfa4, Patz1, Rpl36al, Rpl36a,
Stip1, Rxylt1, Ociad1, Bcas2, Zbtb48, Gfer, Sf3a1, Alg11, Trappc5, Taf7, Sfpq, Rbmxl2, Drg1, Denr, Ddx17, Dph3, Taf6, Rtraf, Wasf3, Pcgf6, Tmed1, Cdk7, Ocel1, Tut1, Gadd45a,
Nolc1, Cox7b, Sigmar1, Pvr, Nop10, Ahnak, Rps27a, Gpt2, Fam3c, Mlx, Hnrnpu, Timm13, Rpl19, Ythdf1, Trap1a, Lsr, Tmem231, Secisbp2, Homer3, Trim44, Slc35b2, Nopchap1, Zfp518b, Nde1, Zfp612,
Furin, Ppp4c, Gldc, Rpl29, Adam23, Pias2, Tmem14c, Hmgb2, Cyth2, Ube2d3, Pmm1, Lima1, Incenp, Fam216a, Faap24, Mgme1, Pik3ca, Gorasp2, Gbx2, Nrbp2, Rassf1, Cnot11, Plk4, Ccnl1, Yars1,
Cdkn2aip, Rrp1, Wee1, Mapk7, Golga7, Zfp60, Ddi2, Ola1, Isg20l2, Nop58, Stmn1, Aoc2, Kbtbd6, Pcbp1, Eppk1, Enoph1, Dhx8, Atp10a, Prr14, Ext1, Ppp1cc, Sf1, Hgh1, Cirbp, Thap11,
Khnyn, Spry1, Ifi30, Gnpda1, Cldn6, Fem1b, Dido1, Mrto4, Larp4b, Rnf145, Tmem183a, Six4, Slc1a3, Zfp157, Alkbh2, Ahctf1, Irs2, Pabpc4, B3gnt4, Cdca2, Rad1, Sp1, Nol6, Haghl, Gabbr1,
Utp18, Ddost, Gdf3, Psmb5, Spint2, Rlf, P4hb, Lefty2, Dlgap5, Atp2a2, Cct6a, Slc39a14, Pdcl, Atic, Dnajb1, Ddrgk1, Topors, Rab35, Arhgap11a, Purb, Klhdc3, Mtf2, Hilpda, Uhrf2, Ywhaz,
Pithd1, Lyar, Bltp2, Mettl1, Amt, Zfp280b, Exosc5, Rpusd2, Wdr74, Ftl1, Rpl13a, Zfp334, Wiz, Pttg1, Inhbb, Slc25a11, Ndufc1, Asns, Usp7, Fabp3, Ddias, Smg8, Mylip, Hnrnpa1, Socs3,
Tuba1c, BC030867, Sox4, Spc25, Csnk1g2, Cox7a2, Ncapd2, Dhx30, Nup37, Vars2, Erp29, Keap1, Maf1, Tns3, Zfp462, Pias4, Ntmt1, Hspa14, Mat2a, Ddit4, Pcnx3, Ubox5, Zfp646, Mcph1, Adrm1,
Snapin, Dis3, Espl1, Herc4, Fgfr2, Lrrc3, Cep295, Atp5if1, Rbm8a, Mettl25b, Gnb1, Eif2s2, Psip1, Sirt1, Eloc, Xrcc6, Acot1, Pck2, Etaa1, Srrt, Lgalsl, Bod1, Med29, Shc1, Ncoa3,
Khsrp, BC048355, Actl7a, Pex11b, Dazap2, Tdh, Slc7a7, Snrpe, Phc1, Rpl26, Arl6ip4, Zscan25, Prdx2, Dlc1, Timm50, Hmgn2, Ccdc59, Znhit3, Cep55, Ubqln2, Lman2, Mat2b, Gatad1, Man1b1, Cfl1,
Eif3k, Bcl3, Spryd4, Cldn9, Rpl15, Rplp1, Rnf146, Rpa1, Ipo4, Nlk, Nipsnap1, Cox17, Maz, Kif23, Polr2e, Eif5b, Atf4, Mtnap1, Mcm10, Cdk10, Ttc19, Dmtn, Fzd7, Gga2, Fth1,
Rae1, Kcnk5, Exosc6, Prnp, Morf4l2, Unc13a, Trpc2, Rpl27, Mrps12, Trip13, Rbm15, Foxp1, Tbc1d14, Macroh2a1, Ldb1, Trim41, Trim39, Rrp7a, Rpl6, Rpp25, Rfx5, Zfp36, Pitrm1, Chchd10, Scd2,
Cdk1, Rbm39, Grtp1, Trmt2a, Klhl26, Pakap, Ckap5, Tbk1, Pcbp2, Cd151, Tmbim6, Snx18, Ado, Jmjd4, Jrk, Klhl24, Chtop, Bub1b, Nemf, Msmo1, Rplp2, Mapk1ip1, Mettl27, Clint1, Hsp90aa1,
Nubp1, Kat5, Surf6, Xpo1, Cit, Marcksl1, Irf9, Psmc3, Lap3, Zic2, Tars2, H3f3b, Ska1, Ankrd46, Rcan3, Polr2g, Rad9a, Rrn3, Oxa1l, Map10, Tcf3, Tnpo2, Zrsr2, Hnrnpl, Cenatac,
Rbm4, Anapc11, Nrm, Ung, Nup62, Zfp764l1, Zfp281, Zfp46, Zfas1, Kbtbd2, Fbxl6, Mtmr7, Tlnrd1, Sumo3, Manf, Carhsp1, Pex19, Trim13, Sox11, Lpar2, Grina, Rnf17, Mark3, Nsd1, Kat2a,
Csnk1d, Cyb5r1, Tor3a, Midn, Actg1, Dusp7, Psrc1, Pdk1, Ppp4r3a, Coasy, Ireb2, Slc25a12, Rps8, Zfp647, Wwtr1, Pin1, Luc7l, Tcp1, Ermp1, Pelo, Klf10, Tmem201, Pum1, Krtcap2, Kdm6b,
Lig3, Cds2, Ccn1, Psmd4, Hells, Pdcd5, Rexo2, Pim1, Sars1, Vps35, Nudc, Supt5, Nr1h2, Ppm1b, Snd1, Fgfbp1, Ost4, Mrpl15, Ankrd52, Rbm14, Fbxo15, Pmpca, Mycn, Anp32b, Plcg1,
Hip1, Cdh3, Alpl, Acin1, Sin3b, Isyna1, Rbmxl1, Lamb1, Rpl12, Tmem208, Ranbp10, Mrps6, Nme1, Cars1, Cenpe, Cdca5, Agpat1, Zfp296, Ndufa13, Eef1e1, Nom1, Btg2, Znrd2, Txnrd1, Timeless,
Abcf2, Nit2, Rps24, Psmb3, Mplkip, Atrnl1, Tbc1d13, Lsm10, Cdca3, Zfp592, Chchd5, Ndufs3, Usp19, Rpl18, Ankrd10, Mllt6, Ddx52, Gnl3, Samm50, Plekhf2, Zfp318, Ndufv3, Eif4g1, Epm2aip1, Pold1,
Eif4g2, Phlda3, Zfp597, Zfyve1, Maco1, Spag5, Chaf1b, Tmem43, Rpsa, Iars2, Acads, Lgr4, Sfswap, Irf2bp1, Med18, Srsf4, Nle1, Rabggtb, Tle4, Pycr2, Tpi1, Ift46, Rnf40, Mpzl2, Tubb4b,
Bcl6b, Zfp688, Rnf31, Sae1, Ddit3, Akip1, Man2b1, Arf6, Wdr24, Nras, Pgm3, Cpsf7, Tmem185b, Wdr77, Nabp1, Map2k3, Utp4, Ptbp1, Eif4ebp1, Rraga, Gpn1, Spout1, BC027231, Zic5, Arf1,
Haus1, Selenow, Psat1, Mrps21, Psma4, Zfp11, C1qtnf5, Mrps34, Slc52a2, Tpr, Ngrn, Nr2c2ap, Pif1, Cul7, Eef1d, Jade1, Sox12, Srsf2, Fem1c, Hif1an, Dtl, Setd1a, Impa2, Tomm20, Hspa5,
Bak1, Ttc9c, Polr2i, Sumo2, Ptprf, Fgfr1, Brd10, Sox2, Thoc3, Tor4a, Atg2a, Mdk, Fkbp4, Otub1, Gtf2i, Ddit4l, Slc1a5, Taf1d, Men1, Hes1, Ruvbl2, Ccnq, Bzw1, Srsf11, Klf2,
Eif3c, C2cd3, Hsp90ab1, Mindy1, Plk2, Pgrmc1, Zfp41, Mtcl1, Plcxd1, Gpr19, Hnrnpf, Ldlr, Fus, Aktip, Ehd1, Mcm3ap, Derl3, Fen1, Yeats4, Apaf1, Nuak2, Tomm6, Arl6ip1, Lemd3, Tceal9,
Sugp2, Tinf2, Rpl27a, Gpr21, Ppp1r3f, Rnf167, Ftsj3, Trub2, Map2k7, Orc5, Dtwd1, Hnrnpc, Elovl6, Notch3, Mga, Dusp6, Sapcd2, Cdc16, Dnd1, Oaz1, Tcp11, Supt16, Nanog, Prdm4, Ddx11,
Dusp9, Dhfr, Stard5, Wdr75, Josd1, AW555464, Rps3a1, Lrrc14, Igf2bp1, Znhit6, Mtmr10, Nlgn3, Pno1, Srpra, Wdr5, Ccar1, Prr19, Msantd4, Cdt1, Lama5, Mllt10, Ccnl2, Rnaseh2a, Cog8, Usp14,
Flna, Poldip3, Cdc7, Emc8, Hemk2, Slc12a7, Sec61a1, Cap1, Prss8, Ube2s, Acot9, Csde1, Hnrnpa2b1, Gapdh, Ywhah, Rcor2, Etf1, Fsaf1, Hnrnph1, Klf3, Aatf, Cul4a, Il18bp, Gemin4, Gpc2, Ccne1,
Sbds, Brd2, Vegfb, Chtf8, Prmt6, Brd7, Rab23, Rps23, Dut, Ybx1, Plekhg2, Mlf2, AI837181, Mrpl24, Slc38a2, Thumpd1, Ssbp3, Specc1l, Cdk12, Zswim1, Tcf15, Tm9sf4, Cd276, Mrps24, Tsc22d2,
Dbf4, Ppp1r15b, Hspa4, Nap1l4, Tmem186, Pds5b, Dmac1, Myo1c, Hax1, Calr, Yju2b, Eef1g, U2af1, Smndc1, Ewsr1, Rbbp4, Afg3l1, Pard6a, Msh6, Gemin5, 1810055G02Rik, Trim24, C2cd5, Paxip1, Zfp105,
Mrpl50, AU019823, Nap1l1, Il4i1, Fcf1, Clic4, Tmem181a, Rhob, Brf1, Aurkaip1, Naca, Klhl21, Rack1, Atp5mc2, Atxn2l, Tle1, Kif18b, Tbrg1, Marchf5, Pcdhgc5, Ppid, Smarcad1, Zfp445, Clpp, Zmiz2,
Soat1, Spag7, Cip2a, Fzd10, Gins2, Txnip, Zfp532, Tubb6, Poldip2, Zfp692, Zfp106, Tti1, Srm, Cdc26, Mydgf, Atp5po, Rbm17, Pgp, Ssrp1, Tuba4a, Hipk1, Calm3, Eif5, Rpl30, Fgfr1op2,
Slc2a1, Klf9, Psmd3, Zfp36l1, Pds5a, Sigirr, Dimt1, Zfp516, Laptm4a, Kras, Fdps, Gtpbp3, Exosc10, Fkbp2, Dstn, Prpf4b, Nucb1, Haus4, Plec, Ppil1, Tmem69, Nit1, Cd2bp2, Cpsf4, Plp2,
Fastkd5, Wdr33, Ppp4r2, Cops6, Cstf1, Txlna, Trim35, Ndufaf3, Clasrp, Rps6ka1, Swi5, Rdh13, Rfc1, Tnrc6b, Nedd4, Foxm1, Olig2, Cstb, 1600012H06Rik, Ndufs8, Atp6v1f, Ccnb2, Pimreg, Tbx3, Trip10,
Ubqln4, Brpf1, Zfp35, H2az1, Recql4, Ldhb, Ccng1, Ino80e, Sart3, Orc6, Mad2l1, Zmynd19, Gna13, Cep68, Atp1b1, Akap19, Tcf7, Scamp4, Cnn3, Insig1, Asb6, Tatdn2, Eif2b5, Rpl10a, Chchd4,
Extl3, Eef1a1, Nup155, Fzd5, Slc20a2, Rsrp1, Pdlim7, 1700109H08Rik, Cox20, Katnbl1, Nbr1, Mcm4, Zfp27, Cnbp, Fzr1, Snrpb, Pitx2, Pigm, Ddx41, Rdm1, Twsg1, Srsf5, Casc3, Ccdc86, Rpl24,
Fblim1, Med13, Rpl23, Eva1b, Zwint, Gabpb2, Mbtd1, Rela, Arrdc2, Rpl18a, Tymp, Gnl3l, Fbxl14, Zfp704, Gipc1, Adgrl1, Fut1, Banf1, Hmgn1, Lzic, Capzb, Zfp36l2, Mri1, Zfp763, Uqcr10,
Kansl2, Armcx1, Abhd11, Spry4, Ptp4a1, Zscan20, Entr1, Fkbp1a, Cct3, Arid2, Tmem63a, Nodal, Gnb1l, Suv39h1, Nfyb, Eif6, Tfam, Wdtc1, Unc50, Mvp, Cd63, Babam1, Glud1, Exosc2, Ier5l,
Bola2, Pdlim1, Usp48, Uap1l1, Cfdp1, Taf8, Ssna1, Ucp2, Atp5f1a, Topbp1, Mcm7, Slc2a3, Dyrk1b, Mgat2, Polr1b, Rpa2, Nxt1, Cep120, Rps11, Sqle, Zcchc3, Rps13, Ccnb1, Mier1, Pgk1, Chkb,
Bag5, Xpo5, Ddb1, Phb2, Gfm1, Doc2a, Ska3, Nfatc4, Fbxl3, Hnrnpk, Zfp57, Scamp3, Spc24, Wdr12, Cnot6, Snrnp200, Cdc6, Chka, Dhps, Heatr1, Ppp1r8, Fzd2, Dppa3, Sub1, Wdr35,
2610318N02Rik, Dnaja2, Nup107, Surf1, Jmjd8, Lactb2, Psma3, Pcmtd1, Ptms, Senp3, Kat6a, Fiz1, Copg1, Csnk1a1, Ovca2, Ckb, Mybbp1a, Cks1b, Smarce1, Hmgb1, Trim6, Polr3e, Stk24, Socs2, Kif20a,
Atp5me, Sidt2, Neurod1, Bud31, Daxx, Golph3, Cntf, Taf10, Rpl7, Arl4d, Msh2, Rps14, Sf3b4, Hmgxb3, Skil, Ptgfrn, Rab5if, Ctbp1, Zcchc8, E2f4, Riox1, Lrfn1, Ddx39b, Pigf, Cep57,
Mtdh, Zfp869, Slc20a1, Tada2a, Mif, Sf3a3, Atxn7l3b, Mdc1, Vapb, Ankrd49, Chek2, Upp1, Eif1ad, Dohh, Pigo, Tomm40l, Ctu1, Nop16, Prpsap2, Gigyf1, Rpl41, Nrp, Zc3h11a, Ppp2r2d, Rnf10,
Fam110a, Spint1, Gpx4, Lmnb1, Tceal8, L2hgdh, Mrpl17, Cherp, Pias3, Fdft1, Traf4, Cyc1, Urod, Tsr1, Leng8, Sdc4, Tlk2, Nufip2, 2610008E11Rik, Nifk, Plekhj1, Trp53bp1, G3bp1, Tomm7, Hspbap1,
Gpatch2l, Bsg, Tead2, Dcxr, Zfp945, Tmsb10, Gtse1, Pja1, Kif14, Inf2, Sertad1, Atp5f1c, Uqcr11, Lrrc59, Ppp1r10, Ric8a, Tfdp1, Utp3, Zbtb9, Morc2a, Ltap1, Alkbh5, Zfp958, Atp5mf, Caprin1,
Rassf7, Armc10, Srsf3, Kctd20, Mrpl33, Hypk, Ubr5, Dpy19l1, Tmem209, Esco2, Dhx57, Ints11, Eif1a, Tk1, Eif3l, Aldh7a1, Rab34, Ubr7, Miga1, Myl12a, Med11, Eif4b, Trim71, E330018D03RIK, Zfp655,
Zfp219, Max, Pabpc1, Dpm2, Actb, Rplp0, Trmt6, Tmem97, Wdr3, Polg, Gcnt2, Miip, Plpp5, Ulk1, Tacc2, Spry2, Sephs2, Psmb6, Ppm1d, Rrp8, Rtn4, Irf1, Syvn1, Gas2l1, Lsg1,
Polr1d, Cul4b, D8Ertd738e, Rps29, H2ac25, Rdh5, Nfil3, Psmd7, Arln, Kpna2, Ccng2, Nme2, Lss, Fam98c, Ccdc186, Trim27, Ring1, Tnpo1, Tpbg, Gtsf1l, Sec61g, Ppp1ca, Mrpl51, Elob, Smc4,
Rnf168, Rpl36, Lamp2, Cyb5b, Ranbp17, Ddx5, Cox6c, BC005537, Eif3a, Dcaf8, Utf1, Mtif3, Cpsf6, Mus81, Maml1, Cox6b1, Mettl16, Slx9, Zfp639, Ywhaq, Apoe, Fbxl19, Zpr1, Dcaf4, Sp2, Zrsr2-ps1,
Gadd45b, 1810009A15Rik, Mars1, Sinhcaf, Map1lc3b, Ifitm1, Mau2, Pou3f1, Srsf6, Hspb6, Rnps1, Cox6b2, Lhb, Shfl, Zdhhc12, Id1, Seh1l, Snrnp70, Pus3, Foxred1, Nhp2, Plekha3, Tmem50a, Imp4, Mettl26,
Zfp280d, Zfp629, Fbxo33, Mex3d, Hmgxb4, Rfc3, Tnni3, Pmepa1, Rpl7a, Zbtb24, Rbm7, Snx17, Eif3g, Nek2, Nt5dc2, Mkrn1, Cd9, Kat8, Ier2, Phb1, Bcl2l12, Dnase2a, Trp53inp1, Slc3a2, Nudcd2,
Eif4h, Atp6v0b, Setx, Ly6e, Prdx1, Pigb, Sart1, Rnaseh2c, Rnf114, Kif20b, Ifitm3, Slc16a3, Ercc3, Rest, Actr8, Tpgs1, Cst3, Nrf1, Nfe2l1, Psmc4, Kti12, Adprs, Son, Toe1, Zc3h10, Rps18,
Nusap1, Tex2, Rpl31, Grsf1, Akap10, Atg101, H2ax, Klf6, Clk2, Atg4d, Tdg, Arnt, Gps1, 2310022A10Rik, Tkt, Ppp2r2a, Rps7, Vasp, Tyms, Ndufaf4, Polr2a, Get3, Sf3b2, Klf5, Unk,
Rars1, Eme1, Neil2, Drosha, Ilkap, Gdi1, Anp32a, Ctc1, Rpl22, Dynlt4, Arid5b, Eef2kmt, Rragc, Mid1ip1, Cdk9, Epop, Dgke, Hook2, Cemip2, Ahsa1, Dnase1, Mrps7, Phrf1, Bhlhe40, Btg1,
Yrdc, Lrrc8a, Pola2, Hat1, Mbtps1, Wnk1, Ywhag, Ppp1r35, Hspe1, Tada3, Pelp1, Tob1, Ect2, Tyro3, Tmem98, Ogt, Prdm1, Anapc16, Rabgap1l, Msl1, Cobl, Artn, Elf3, Mrpl49, Plk1,
Adh5, Tardbp, Bckdk, Phyhd1, Zbtb7a, Ptp4a2, Arl14ep, Rps21, Ythdf2, Adi1, Slc38a1, Zfp319, Ppp1r14b, Hnrnpul1, Tspan31, Tmem165, Smc3, Tbc1d10b, Resf1, Cbx7, Ints3, Tgif1, Ccn2, Bcl2l11, Sall1,
Endog, Tmem33, Tma16, Dpm3, Pnn, Timm21, Pdcd11, Srsf10, Cables2, Pim3, Mrpl12, Heatr3, Mapk14, Trappc2b, Sack1d, Msto1, Psma1, Eno1b, Irf3, Surf2, Zfp526, Cripto, Slc29a2, Rpl38, Cdc25c,
Nucleolin, Ccdc124, Ranbp1, Xbp1, Khdc4, Wdr4, Mxi1, Bud23, Gar1, Mars2, Tubb2b, Dync1li2, Pebp1, Rps23rg1, 2610528J11Rik, Rps6, Ppib, Metrn, Rpl37, Oga, Zfp566, Prpf3, Trmt5, Sf3a2, Dnajc9,
Ccna2, Jpt1, Gnas, Hnrnpab, Epcam, Bcar1, Cdc42ep4, Adcy3, Zfp809, Mybl2, Sox15, Ckap4, Anln, Serbp1, Ssbp1, Imp3, Champ1, Tomm70a, Rbbp7, Gmnn, Zmym1, Uhrf1, Rpl32, Rrp36, Sap30,
Agtrap, Hexim1, Tra2b, Icosl, Hnrnpd, Rps4x, Eid3, Skp2, Chmp1a, Sgo1, Tmsb4x, Ints5, Pou5f1, Ptcd3, Ghitm, Ppm1f, Ufsp1, Ndc1, Col18a1, H2-M3, Bst2, Ccdc71, Pgam5, Zbed4, Ctu2,
Mrfap1, Top2a, Myo9b, Nsl1, Kif22, Emg1, Fads2, Yif1a, Yap1, Rpl17, Cdkn1a, Ube2e3, Inpp5d, Schip1, Patl1, Cnot3, Dvl2, Ash2l, Fau, Hdac3, Naga, Ptch1, Rhou, Mbd6, Wdr55,
Rpl13, Lsm4, Dna2, Ube2i, Birc5, Ntn1, Arhgef17, Dtymk, Cdan1, Rps9, Rpl11, Nudt16l1, Ap5b1, Vdac1, Tbc1d17, Rpl4, Arrdc4, Twnk, Ticrr, Ssr2, Capns1, Phax, Zcchc10, Fbxo5, Bub3,
BC019943, Or10q3, Atp6v1e1, Eif4a1, Arl4a, Psmc3ip, Otud4, Pa2g4, Mef2d, Mif4gd, Slx4, Rpl39, Tsfm, Phf5a, Sall4, Kmt5c, Ccnf, Sephs1, Rpf2, Hspa8, Mapk1ip1l, Mettl21a, Ndufs6, Krt18, Pten,
Rcc2, Banp, Ddx51, Snw1, Uchl1, Spg7, Shmt2, Dbr1, Brd3, Fpgs, Nabp2, Tecr, Fdx2, Birc2, Hnrnpa3, Cdca8, Slc50a1, Sh3bp1, Polr1c, Zfp42, Dppa2, Actr2, Rps19, Slc7a3, Slc7a5,
Tmem179b, Ccdc137, Phf1, Gpaa1, Sbk1, Mcts2, Dlg1, Zfp740, Atp5mc3, Prpf38b, Fos, Ctbp2, Flcn, Dnmt3l, Ube2m, Amotl2, Tpst1, Tmem223, Tbl1xr1, Cct4, Ing5, H2aj, Gcsh, Vdac2, Dph7,
Bmpr1a, Radil, Rbm34, Rps28, Ints6, Nutf2, Rbbp6, Arpc4, Ogfr, Dnaja1, Cenpt, Fbxw17, Dnpep, Spred2, Agrn, Slc25a4, Idi1, Prcc, Sp3, Hk2, Dkc1, Mrps18b, Rex1bd, Chac1, Smarcd2,
Srp68, Kdelr1, Ctsd, Plin2, Hnrnpul2, Wfdc2, Srek1, Sertad3, AW209491, Ajuba, Cox7c, Tor1aip2, Pla2g1b, Arhgef1, Acap2, Renbp, Zfp263, Mtch1, Ppp1r15a, Ldha, Eif3d, Rps17, Rbpj, Smdt1, Rangap1,
Sack1e, Lrrc8d, Pcf11, Zfp451, Prrc2b, Cpt1c, Nampt, Uck2, Tspyl1, Ghrl, Nid2, Fnbp4, B4galnt4, Trir, Chd4, Eif3f, Stag3, Slbp, Cdkn1b, Fads1, Srsf1, Dalrd3, Ampd2, Ski, Myc, Arc,
Pclaf, Spp1, Txnl4a, Ifitm2, Emd, Sac3d1, Exosc8, Slc39a7, Chmp7, Gpx1, Lif, Ubald2, Pogz, Aco2, Epb41l2, Exosc4, Slc25a1, Ciapin1, Rai14, Prpf8, Smad7, Coro1b, Dcaf17, Pltp, Vcpip1,
Ppp1r2, Pom121, Ptp4a3, Raver1, Gja1, Cldn7, Pdap1, Nop53, Zfp335, Pawr, Rad23a

Set: mESC H3K36me3 18692474
Study: PMID:18692474
